GO term: phosphatidylinositol 3-kinase complex, class III, type I
Species: Macaca mulatta
Database: Gene Ontology annotations
Description: A class III phosphatidylinositol 3-kinase complex that is involved in autophagy. In budding yeast, this complex consists of Vps30p, Vps34p, Apg14p and Vps15p.
Identifier: GO:0034271
Synonyms: autophagy-specific phosphatidylinositol 3-kinase (PtdIns3K) complex
Parent terms: is a phosphatidylinositol 3-kinase complex, class III
Aspect: cellular component
Evidence codes: IBA biological aspect of ancestor; IEA electronic annotation

Genes annotated directly (4):
- BECN1 (beclin 1): part of, IBA
- BECN2 (beclin 2): part of, IBA
- PIK3C3 (phosphatidylinositol 3-kinase catalytic subunit type 3): part of, IEA; IBA
- PIK3R4 (phosphoinositide-3-kinase regulatory subunit 4): part of, IBA
